GO term: albendazole monooxygenase activity
Species: Mus musculus
Database: Gene Ontology annotations
Description: Catalysis of the reaction: albendazole + H+ + NADPH + O2 = albendazole S-oxide + H2O + NADP+.
Identifier: GO:0047638
Parent terms: is a oxidoreductase activity, acting on paired donors, with incorporation or reduction of molecular oxygen, NAD(P)H as one donor, and incorporation of one atom of oxygen
Aspect: molecular function
Evidence codes: IEA electronic annotation; ISO sequence orthology; ISS sequence or structural similarity

Genes annotated directly (1):
- Fmo3 (flavin containing monooxygenase 3): enables, IEA; ISS; ISO
